Organism: Homo sapiens
Source: Enrichr library ChEA 2022
Set type: target genes near binding peaks of a transcription factor in ChIP experiments
Resource: https://maayanlab.cloud/chea3/

Genes (1594):
FOXB2 ESPN RNF207 CTTNBP2NL B4GALT3 RSAD1 CEND1 TIGD2 CPEB3 ZFPM1 DCC CASZ1 UCMA ESYT1 SIKE1 KCNN2 CGB8 PPP1R1A PKLR STARD10 OTUD7B ZMYND11 RBMXL1 ING1 UBE2V1
RTN4RL2 PPP2R2D VHLL TCF3 ZNF438 SOCS2 FAM170B MUC15 PTPRB GANAB PLCE1 SECTM1 OSCP1 ERBB3 NXPH3 KHDRBS1 EPHB3 B4GALNT1 PDZD8 PRCC CORT NPY SLC43A1 TBR1 LMO4
LLGL2 PRR20B CCND1 PGP PCDHGA8 MRGPRF POGZ EXOSC3 STK25 CA12 ADORA1 MXD4 SF3A3 TRIM58 COXFA4L2 ZNF764 MRPL37 SAP30L NUP37 ARTN SOBP MYL6 EEIG2 TMEM102 ST6GALNAC2
JPH4 S100A13 KLF12 TMCC2 KISS1R FAM43B DCDC2 GAS6 TESC ACBD6 ACSM3 NBPF1 RGS17 NHERF2 PDE8A PDE6D NCOA6 BOP1 NDUFS4 KLF4 DNAJC10 KLHL21 YME1L1 FURIN RSF1
LMF2 PPP2R5E LRRC45 CCDC3 RPL23 SMARCA2 PARVA MAP3K1 ADAM8 PANK4 ISLR PRSS23 PTGDS EXOSC10 OR13C9 TAF12 SH2D3C USP6NL NPR1 ZFP42 NRBF2 EGR2 SH3GLB1 DENND1B HVCN1
PIAS3 HYI RASA3 OR6C2 TCEAL5 WNT1 EXT2 ZFYVE9 RAB6A PTP4A2 PRX MORN4 NTRK2 AQP10 RALGPS2 ATAD3B PAK1 IPO13 OR10Z1 CCR10 PDIK1L CLCC1 SCAMP3 AP1G1 JPH3
PBLD FTO CDK11B ZNF688 ADAMTS3 AKR1E2 EFEMP2 ARPC1B HOXC11 UBE2U PCDHGA3 C6 L3MBTL3 PLEKHO1 RAD9A ZNF780A APH1A CCDC18 LIN7A CD276 OR2T35 IFITM3 PROZ SLC2A5 GLS2
PLD5 C2CD4B MDGA1 FKBP8 PCBP2 ATOH8 COL4A2 TNRC18 RHOF STMN1 INS UPF2 TIAL1 MED21 EFNA5 DGKI TEAD4 ONECUT3 C1QTNF8 TSKU LAMB1 PZP SETDB2 OPRD1 IER2
EBNA1BP2 DNM1L RASGRP2 SLC16A1 RNF150 MAP3K8 PANX1 MLF2 CPPED1 ANPEP MYH11 SIX4 OR10K2 PDE4DIP MSRB3 SLC2A3 EPC1 MRPL45 BCAR3 PPIAL4C LIX1L PLCH2 FUT4 PTPN11 CHRM1
KLHL24 SLC8A3 NDFIP1 INPP5F ZNF286A OPRM1 AEN ERC1 CYP2J2 UTP20 ECEL1 OR2AG1 SPSB3 SETD3 KRTAP10-6 RNASE4 IRF4 TRIM33 ARF1 CISD1 SNTA1 RASL12 HLX PWWP2B BSG
TNS4 RBM17 POFUT2 CTNNBIP1 ACADM HSP90AB1 WNT8B ATXN7L3 WDR77 LCE4A DNAH11 MUL1 UBE4B CPD PRSS37 ACOT2 NECAP2 OR4K13 ST3GAL3 GABRB1 CORO7 MMP23B APBB1 DOCK9 LEP
OR8S1 SLC35H1 CDH11 PALMD FGF2 RUNX3 TRIL GFRA1 NRN1 FRG1 EP400 AIFM2 PEA15 TNFRSF14 OR5A1 LRRC3B TBC1D12 CHD1L MRGPRG LALBA NKX2-3 CNOT1 SSU72 RAB1B CYP27B1
IDI1 BECN1 GH1 CYLD MYL10 POLD4 CIMAP1A BCCIP HCN2 HYOU1 ZIC5 KLF1 S100A9 ADO DAZAP1 PEX14 GPR150 PDE3A GNPTG STX16 NRSN2 TMTC2 PTK6 SLC30A1 RPS15A
PCDHA8 FAM20B PGPEP1 NME3 LARP4 MYCBPAP OR2T5 GYPA ENOX1 USP21 ST6GALNAC3 CLEC18C LBX1 PKD1L3 CCDC86 ANKRD34A HOOK2 MRPL48 RAB42 ABCC3 OCA2 FMNL3 FAABTP SRGAP3 ENO1
FYN MBL2 PPP2R5B RASA4 MAN1A2 AHNAK RBM38 RASEF ZSCAN20 BHLHE41 OR6K2 SRCAP B3GNT2 FCRL2 FHOD1 NOC3L RTTN SPTA1 NTN5 FOXN4 INPP5K PIK3C3 FAM163A FAM193B NR1I3
TPRG1L PCSK4 PAX6 DNAJC5G PIK3R3 TPT1 RUMY4 PRR14 SPAG6 SPRR2D BMI1 MICALL2 TRNAU1AP TCAP DIABLO SAAL1 HMX2 KITLG PRKACB PPP1R3B STAMBPL1 SYT14 SYT10 CELF3 NKX1-2
ITPKB ERF FNDC3A PDE2A ANKS4B FGGY MEX3A PEAR1 CLEC18B PDGFRA MAP4K2 KRTAP25-1 RUNDC1 ATRNL1 ETV6 RHBDL1 PCDH15 TRIM5 SPRN PLEKHG6 ZNF821 ENSA DDHD1 PITPNM1 HPSE2
RSBN1L LETM1 CDC7 SMG7 LIMD2 GSG1 SLC6A5 S100A10 ZFYVE27 ZNF10 KBTBD13 CDKN2C RXRG P2RY11 ITGAX LRRN2 ZNF670 MAP1B WNT11 TMT1B SLC2A13 NUP88 GABRB3 TRIM43B LRRC41
PRP4K TNFRSF4 LGR6 WAC MTMR11 ZBTB8B KDM2B ARID1A KCNAB2 AVPI1 NCOA5 FN3K MRPL19 NPTX1 TPSD1 ZNF594 PARD6B RCOR2 LGR4 THEM4 AGL DPYSL4 GPR157 MAP2K3 ATP13A2
VN1R4 CTTN UGGT2 RIMBP3 MPDU1 PTP4A1 FNDC3B ATP2A1 HPCA CHRFAM7A LMX1B DEPDC1 DNAJC16 PFKFB3 VWCE CHPF CA6 MRPS15 UBE2I OXSM SLC39A13 ADRA1D GPR20 ARNT2 ADAMTSL4
RNF186 SLC25A22 LMO7 TM7SF2 TAS2R30 CUTC NELL2 KCNK15 FNTA CRLF1 AGMAT RAC3 YBX1 NT5C2 TAT TFDP1 FNDC7 KTI12 STK33 KRTAP5-11 RERE ITGAL CKAP2 PSME3 CELSR2
SLC25A39 NFATC4 TAS2R10 ETV3 MSI1 ADARB2 CD7 FOS HES6 CAMSAP1 MTA2 PRND DNAJC12 COQ10A FAM111A PSMB4 PPFIBP2 CCAR1 TRPM5 ACP6 FBXO17 SLC30A4 RAB22A GFI1 SPON1
NUDCD3 IFITM1 NACC2 CLCN6 TRIM62 PDX1 STMN3 SPAG17 SV2A GIGYF1 WIPI1 ELK4 FGF14 FTMT MIF PHLDA1 ATP1A1 SAMD8 PPP1R3E HK2 SOX21 RPS21 SCT SAMD13 HNF4G
THBS1 CSF1 JAG1 PAWR PTPRF HTR1A PNPLA6 KCNC2 ZMYM4 LSM4 TMEM179B FZD5 RHOU ACVRL1 LDHAL6A CDK6 OR1A1 KLHL35 CBX4 EBF3 ARHGEF7 FOXN1 CEBPA EGLN2 HTR6
TRIT1 HIVEP3 TLK2 DYRK1A HPDL PKHD1L1 COMTD1 BGLAP MADCAM1 CHORDC1 SPG7 CAND1 DIRAS3 FOXF1 PIP4K2A RAET1G UBTFL1 LRIG3 TRIM64B SYT12 CHST3 LUM DFFB GFRA4 GPN1
CTDSP1 CYP4Z1 PAX1 RPRD2 ATAD3A MAB21L1 CSDE1 PPFIA2 FBRSL1 ESRRA TBC1D4 PCP4L1 BNC1 CD69 MEF2D TYRO3 TIGD3 PUS1 SYTL1 KIF5B CD1C SLFNL1 HEPHL1 NBPF4 IGF1R
TNFRSF10A SYF2 AMIGO1 JUN FUT7 PTPN5 SYNM FHAD1 CYP26C1 FBXO46 PICALM TXNIP MTMR4 STK11 AQP5 MTF1 LRP8 TTF2 ATXN2L IL26 ZSWIM5 SLC6A4 GNB1 RPL5 ZNF281
TAS1R3 DUT NPL DIDO1 GFER FOXN3 HES3 CNOT2 RRM2 TMEM134 DNAJC11 PLA2R1 ID3 KCNJ6 PGM1 KIF20B OR1J4 PRF1 PYGO2 NPHS2 SRP9 FCRL4 ZNF770 TMEM80 BNIP3
FCRL6 RNASEH2B ASB13 PRMT6 BOLA3 SLC38A1 PEX10 ANKRD16 ZNF26 MRPL49 PI3 MFF HTT KDM1A TAS2R19 MYOD1 USF2 ZC3H11A B3GNT8 MXRA8 PLEKHA5 FOXI2 USH1C MAGI3 DLK1
VAT1 DYDC1 FCGR3A ORAI3 LYPD6 BAHCC1 ADA ZBTB48 SLC25A10 ANO7 ACOT8 FCRL3 LTK HES5 FSCN2 CDT1 S100A16 LCA5 PDZRN4 SFMBT2 CLEC18A CPT1A KANK4 S100PBP SYNRG
MEN1 SLC18A3 SFRP5 DNAJA3 GPR153 EFNA2 POMT1 POLR2E OR6K6 MUC20 LIN9 NPFF UPK3B UNC13D AKR7A2 RXFP4 ASPN EMX2 ZMYM6 TRAFD1 EDC4 FZD2 CASS4 CYBA PGPEP1L
FZD9 LRRN4CL FERMT2 STUB1 DNASE1L2 HSF4 ST7L SRP54 RHCE DYRK3 OVCA2 PTPRCAP NEFM SPHK1 ANO9 CNTN2 NTNG1 TMEM59L SAMD11 BAZ1A LIPI SMUG1 PDE3B SELE FOXD2
SLC29A2 LAYN CUX1 SNX3 SPMAP2 TMEM51 GPC1 GPR152 KATNAL1 PHOX2B MARCKSL1 UBR4 ACADS PPARD RPUSD1 WDR74 SSTR5 DHODH ZNF248 SLC4A4 GGNBP2 GP2 OR2G3 PKN2 MAN1C1
CCDC6 PRDM8 SPATS2 SH2D5 FES PSMD11 BMP8B PAH VGF HAGHL PUSL1 TEX19 EFNA3 TNFRSF25 RNF11 ACAP3 PDE4C HDDC3 PPT1 SLC22A11 TRIM67 MYEOV FKBP4 UNC93B1 FEV
DLL4 CNIH3 NTF3 SOX8 DNA2 ING5 STOX2 NRG3 ANKRD34C NXF3 CALML6 ZNHIT2 PGR RASSF7 IGSF8 IGSF10 NEU2 MON1B CLEC4C RCOR3 CYB5R1 FLAD1 CLEC12B IPO8 TALDO1
CRTC2 WNT5B SYT15 APRT CGNL1 ATMIN CHRNA3 TBCD CBX5 LRRC4 PKN1 STAT5A INPP5A SEC61A2 NBPF15 ASCL4 HEY2 PCDHA2 SSH3 NR1D1 DBNDD1 SQSTM1 PRKAG1 HIGD1C FBXO42
SGMS1 OR2D3 CBX8 NCKAP5 AGXT RUMY2 MAZ SYT9 IL15RA IKZF5 LRRC37B PPP1R9B ARPC2 DHX33 GRIN3B USP24 DHCR24 TMEM123 ZCCHC14 CC2D1B EEF1G CALB1 REEP6 NBEA PHTF1
LIPK B4GALT5 PHOSPHO1 SS18 FAH RIMS1 PARP1 NIN FKBP2 SP5 REC8 IRX3 CCDC102A VAX1 RBM15 CST3 RPTN JARID2 TYSND1 PPRC1 KPNA3 DCAF15 SENP8 TRIM46 SUPV3L1
HES1 GON4L B3GALT2 DHRS2 GMEB1 BAMBI OTUD3 FAF1 CTSS MASP2 CCDC50 DNM3 TCF7L2 GJA8 MEX3B SPNS2 ZC3H18 FANCF PLEKHG5 PSMD13 SLC25A14 DCN SUSD5 CDK2AP1 SUV39H2
CLDND2 NUFIP2 CREBZF HAPLN3 SELENBP1 STBD1 RPS10 DUSP6 PCDH8 NXN PRPH PRKCZ DMRTA2 LATS2 CAP1 DPP4 INTS6 AMOTL1 ANO1 CREBBP TSPAN4 RCN1 ADAMTSL3 IFT88 DTD1
PPP1R9A TM7SF3 TAS2R43 NGFR MARCKS CPLX1 SPOCK2 REPIN1 MRPL11 EXTL1 CACYBP VEZF1 AMH NUDT22 GRN PRTG ITLN1 MPHOSPH8 MKI67 SLURP1 PRR22 TMEM132A SRRM1 ERRFI1 COX6A2
DNAJB7 NGRN ECHDC2 B4GALT2 AKR1C3 INSRR TMC8 KCNG4 SLC6A13 MLST8 PPP1R8 IGF2BP1 BICD1 ZNF496 TFAP2E HSPA12A LEPROT RRP8 HNRNPR LSM10 AKR1A1 DHRS11 CD55 ABHD3 CDC42BPA
CELF6 LELP1 ZDHHC5 TMPRSS5 AGRN BRSK2 DNAJC22 UBE2O IRAK3 MRGPRX3 RCC1 RPS24 CAPN10 TRIM11 TUBB3 SLC25A28 NSD1 WNK1 PER3 GABPB2 EGR3 SGIP1 SSBP4 IDI2 HELB
GPR137 HEXIM1 TFAP4 MST1 TMEM82 RNLS SYDE2 PGAM1 SPCS2 CACHD1 IVL HORMAD1 CXCL5 RPL21 RIN1 TMEM278 DHX58 PRMT8 CRABP2 FAM89B SLC61A1 B4GALNT4 OR2F1 AGTRAP KLHL12
ZIC2 ZNF563 ZACN HK1 SLC35C1 MICAL2 EPB41 GDPD5 KCNJ11 CTCFL CNTNAP4 TRIM25 BEND4 SDHB CDC42EP2 PLXDC2 KBTBD4 GRIK3 LCORL MUC5B LTV1 HRH3 TSPAN9 RLBP1 PLEKHG4
SALL1 THBS3 PFKP TXLNA SLC16A3 FAIM2 TUFT1 LCE2A CPT1B TMEM39B ZNF469 RFX8 OTUB1 KLHL17 OR10K1 DFFA CCNL2 WBP2NL COTL1 HELLS ZNF436 NBPF14 MEAF6 RASAL2 CTDSP2
GSTM2 LDLRAD2 IGFBP4 DRAP1 CDK2AP2 SIDT1 SMYD2 HOXB6 DBNDD2 ECHDC3 GPX4 KCNJ16 TSEN54 SNIP1 OR6K3 HSPB8 NANOG NOC2L ZNF747 GALNS PXN TEF CELF2 FANCA LPCAT3
ZBTB7B GAD2 APLP2 GADD45A DDX20 DEFB115 TMOD4 ITGB2 IPMK NTRK1 ZYG11A CDK11A NPHP4 SH2B2 PMEPA1 MACROD1 DDX43 MTA1 ACTG1 TLR1 HSPH1 HSD17B1 FZD10 LCE2D OSBPL9
CYP26A1 GBF1 OR4K14 CLDN19 LZTS2 YWHAG BTF3L4 GIPC1 CDH24 TMEM50A KCNMA1 HMGN2 GPX2 NES FAM81A TMEM109 KLHL30 CAMK1D MOV10 AGAP2 TULP2 LYPLAL1 RNF19B TPSB2 SFN
RTKN CHRDL2 SCCPDH TCEA3 SCGB1C1 PNMT FOXG1 DDX55 FOXA1 DCAF11 TMEM200C RAB13 SPATA6 TARBP2 CXCL12 SCLY HDAC11 CCDC88B MTHFR HMX3 GPT2 NUAK1 CALY CILP2 RAI1
MYO7A MXD1 ITPRIPL2 F12 SMAP2 GNAS TMEM41B ZNF710 RABL2A SLC30A3 MAPK8 AUTS2 PANK1 ARID3A DISP1 XPR1 ARHGAP9 OR14I1 SYNPO2L LRRC40 ZNF48 GNG12 GALE LHX2 GNL2
ACOT4 SERTAD4 CCDC154 FAM168A FADS2 TSPAN16 RBX1 PCGF5 BSX MTR LCE3A AHDC1 RARA TUBB8 DDN PFN1 TRIM72 DUOX2 BAD TAF5 RXRA INSL5 PCDHA13 AP4S1 GOT2
PHLDA2 TBC1D24 DENND5B IFITM5 CHRNA7 LRRC8B TCHH SENP6 WDR81 CFD TMEM120B ATG4C MED16 KLF13 LAPTM5 CLDN5 MTIF3 PYGO1 DNAJC19 MRC2 ZNF101 BEST4 SLC6A9 SGCZ TLE3
GALM SUPT4H1 IRF2 HES2 PYCR1 PITX1 PIM1 HRAS VSTM2B SRM SLC25A33 SELP PADI4 NFIA ELAVL3 ALX3 LRRC7 FOLH1 VENTX DPYSL2 HCRTR1 NLK NKX6-2 NTN4 TMEM52
SEMA4G ZNF687 AKIRIN1 CALCA HES4 SBNO1 SFXN4 DYNC1H1 OSBPL5 FOXL2 TCIRG1 CSNK1E GALNT2 CCDC24 GPR88 DDAH1 NMT2 GDF15 BARHL2 CDC42BPG SLC27A6 STEAP2 POU3F1 PDS5B ZNF37A
TNFRSF6B GATA2 NEK9 BCAN FJX1 SYPL2 DAGLA ZNF326 WFIKKN1 PRDM2 PFN3 TTLL7 MAF UQCRB SP9 HBQ1 ADM LMNA WDR90 ASTN1 GPSM2 MPL RDH12 LAMC1 FAM43A
DDX59 MAPK11 NUMB LOC93622 SHANK3 KCNA6 CYP1A2 BEST1 KCNC1 TNNT3 KCNS3 PELI3 ZNF503 NRAS SLC12A9 RCVRN HIC1 WDFY2 FRRS1 TBC1D14 SEMA6C FRYL SRP72 RRAGC ZNF768
MRPL20 AFG2B TBC1D3C CDX2 OR2A1 SIRT1 FBXO30 INSM2 CD244 TMEM60 UBTF UPK2 GSTO1 SEC11A LYSMD2 PODNL1 NOS2 A2ML1 SNAPC2 ANKRD28 VSNL1 SNX27 CHAC2 FGFRL1 FAM89A
GATAD2B ARHGEF2 MAFB HNRNPU APOBEC1 RCE1 OS9 VWA1 COL2A1 PTDSS2 MYCBP RIMBP2 SLC44A3 TOB1 COL24A1 WIF1 NEXN FOXD1 TAF13 CHRNB4 MAMSTR DNAJC1 FSTL3 RNF10 TAGLN3
SAMD4A FZD8 BMPR1A APOBEC4 TBX19 GALNT6 SPRY2 COL9A3 C2CD4C ARPC5 INPP1 OVCH2 GAN A4GNT MMP15 DAP3 USP5 ADCY9 BOLA1 NUDT16L1 RAVER2 MACC1 SLC2A1 PCDHB10 SMAD9
PYCR2 CCNDBP1 PLEKHB1 CIRBP EEF1A1 PARD6A SLC27A3 ELOVL1 EIF5A2 PHF13 SORCS1 TMEM222 TRIM47 CLRN2 GPBP1L1 OR5M8 GMPPA CHST1 JAK1 TIMP2 PGD CATSPERG CAMTA1 NT5C1A TTBK2
EFNA1 ZNF257 SNAPIN HSPA6 DOCK7 PYGM MKNK1 RPE65 TXNRD1 ANTXRL PMVK GAPDH CNNM1 CASKIN1 ASCC1 DLG3 PTTG2 ADAM15 CDH2 UBE2J2 PLK3 EIF3A RELT FRAT2 PTCH2
ZBED6 JMJD8 PRAMEF4 TPM1 AURKAIP1 GPHN TNFRSF18 BNIPL TRNT1 ZSCAN22 NRP1 TP73 LEO1 RGPD8 PLEKHN1 PTMA FASN PABPC4 RUFY2 DNAJC18 CLIC4 KCNK1 AP2A2 CCNF PIWIL1
NAALAD2 ZNF460 MFN2 PXMP2 MTX1 ZNF672 ABCA7 PIH1D2 NOLC1 ZNF580 TCP11L1 UBQLN4 MMS19 LRFN4 CTSC GTF2H4 HES7 PRH2 IGDCC4

Gene set: MYCN 27167114 Chip-Seq NEUROBLASTOMA Human
Study: PMID:27167114
